Compound: Buspirone hydrochloride
Species: Homo sapiens
Database: DSigDB
Evidence: approved drug, ChEMBL activity

Targets (2):
- ALDH1A1 (aldehyde dehydrogenase 1 family member A1): Potency 3548.1 nM
- KCNH2 (potassium voltage-gated channel subfamily H member 2): Potency 14125.4 nM
